Organism: Escherichia coli K-12 MG1655
Source: iModulonDB, dataset precise278
Method: independent component analysis of an RNA expression compendium
Expression variance explained: 0.00%

Member genes:
- ompL (b3875): putative outer membrane porin L [Cell wall/membrane/envelope biogenesis]
- yihO (b3876): putative sulfoquinovose transporter [Carbohydrate transport and metabolism]
- yihP (b3877): putative 2,3-dihydroxypropane-1-sulfonate export protein [Carbohydrate transport and metabolism]
- yihQ (b3878): sulfoquinovosidase [Carbohydrate transport and metabolism]
- yihR (b3879): putative aldose 1-epimerase YihR [Carbohydrate transport and metabolism]
- yihS (b3880): sulfoquinovose isomerase [Carbohydrate transport and metabolism]
- yihT (b3881): 6-deoxy-6-sulfofructose-1-phosphate aldolase [Carbohydrate transport and metabolism]
- yihU (b3882): 3-sulfolactaldehyde reductase [Lipid transport and metabolism]
- yihV (b3883): 6-deoxy-6-sulfofructose kinase [Nucleotide transport and metabolism]
- csqR (b3884): putative DNA-binding transcriptional regulator YihW [Transcription]

iModulon: CsqR iModulon
Regulator: CsqR
Function: Sulfoquinovose catabolism
Category: Miscellaneous Metabolism
Overlap with the known regulon: precision 50%, recall 100%
